Organism: Homo sapiens
Source: miEAA, GO Annotations indirect mature

microRNAs (257):
hsa-let-7a-5p, hsa-let-7b-5p, hsa-let-7c-5p, hsa-let-7d-5p, hsa-let-7e-5p, hsa-let-7f-5p, hsa-let-7g-5p, hsa-let-7i-5p, hsa-miR-10a-5p, hsa-miR-10b-5p, hsa-miR-1199-3p, hsa-miR-122-5p, hsa-miR-1225-3p, hsa-miR-1227-3p, hsa-miR-1228-3p, hsa-miR-122b-5p, hsa-miR-1233-3p, hsa-miR-124-3p, hsa-miR-1270, hsa-miR-1271-3p, hsa-miR-1273h-5p, hsa-miR-128-3p, hsa-miR-1303, hsa-miR-1304-3p, hsa-miR-1343-3p,
hsa-miR-142-3p, hsa-miR-148b-3p, hsa-miR-149-3p, hsa-miR-15a-5p, hsa-miR-15b-5p, hsa-miR-16-5p, hsa-miR-182-5p, hsa-miR-1827, hsa-miR-183-5p, hsa-miR-186-5p, hsa-miR-187-5p, hsa-miR-18a-3p, hsa-miR-18b-3p, hsa-miR-1910-3p, hsa-miR-192-5p, hsa-miR-193b-3p, hsa-miR-195-5p, hsa-miR-196a-5p, hsa-miR-1976, hsa-miR-202-3p, hsa-miR-20a-5p, hsa-miR-20b-3p, hsa-miR-2110, hsa-miR-2114-5p, hsa-miR-215-5p,
hsa-miR-219a-2-3p, hsa-miR-219b-3p, hsa-miR-23a-5p, hsa-miR-23b-5p, hsa-miR-24-3p, hsa-miR-2467-3p, hsa-miR-25-3p, hsa-miR-2681-3p, hsa-miR-2682-3p, hsa-miR-26a-5p, hsa-miR-29a-5p, hsa-miR-302f, hsa-miR-3064-5p, hsa-miR-30b-3p, hsa-miR-3149, hsa-miR-3153, hsa-miR-3157-3p, hsa-miR-3167, hsa-miR-3178, hsa-miR-3190-5p, hsa-miR-3192-5p, hsa-miR-32-5p, hsa-miR-320b, hsa-miR-324-5p, hsa-miR-325,
hsa-miR-335-5p, hsa-miR-339-5p, hsa-miR-361-3p, hsa-miR-3612, hsa-miR-3613-3p, hsa-miR-3664-3p, hsa-miR-3681-5p, hsa-miR-3689a-3p, hsa-miR-3689b-3p, hsa-miR-3689c, hsa-miR-3714, hsa-miR-371b-5p, hsa-miR-373-5p, hsa-miR-377-3p, hsa-miR-377-5p, hsa-miR-3910, hsa-miR-3926, hsa-miR-3929, hsa-miR-3940-3p, hsa-miR-3940-5p, hsa-miR-3975, hsa-miR-411-5p, hsa-miR-423-5p, hsa-miR-424-5p, hsa-miR-4252,
hsa-miR-4257, hsa-miR-4259, hsa-miR-4271, hsa-miR-4279, hsa-miR-4284, hsa-miR-4421, hsa-miR-4425, hsa-miR-4458, hsa-miR-4460, hsa-miR-4476, hsa-miR-4477a, hsa-miR-4478, hsa-miR-4486, hsa-miR-4493, hsa-miR-4500, hsa-miR-4503, hsa-miR-4507, hsa-miR-450b-3p, hsa-miR-4537, hsa-miR-455-3p, hsa-miR-4649-3p, hsa-miR-4649-5p, hsa-miR-4667-5p, hsa-miR-4668-5p, hsa-miR-4683,
hsa-miR-4684-5p, hsa-miR-4695-5p, hsa-miR-4698, hsa-miR-4700-5p, hsa-miR-4710, hsa-miR-4722-3p, hsa-miR-4722-5p, hsa-miR-4725-3p, hsa-miR-4727-3p, hsa-miR-4728-5p, hsa-miR-4731-5p, hsa-miR-4753-5p, hsa-miR-4756-3p, hsa-miR-4760-3p, hsa-miR-4768-3p, hsa-miR-4772-3p, hsa-miR-4793-3p, hsa-miR-483-5p, hsa-miR-484, hsa-miR-485-5p, hsa-miR-490-3p, hsa-miR-497-5p, hsa-miR-5001-3p, hsa-miR-501-5p, hsa-miR-506-3p,
hsa-miR-508-5p, hsa-miR-5089-5p, hsa-miR-510-5p, hsa-miR-512-5p, hsa-miR-5186, hsa-miR-520g-3p, hsa-miR-520h, hsa-miR-545-3p, hsa-miR-548aa, hsa-miR-548an, hsa-miR-548ap-3p, hsa-miR-548as-3p, hsa-miR-548at-3p, hsa-miR-548ay-3p, hsa-miR-548c-3p, hsa-miR-548p, hsa-miR-548s, hsa-miR-548t-3p, hsa-miR-550a-3-5p, hsa-miR-550a-5p, hsa-miR-550b-2-5p, hsa-miR-5588-3p, hsa-miR-5699-3p, hsa-miR-571, hsa-miR-575,
hsa-miR-593-3p, hsa-miR-6086, hsa-miR-615-3p, hsa-miR-616-5p, hsa-miR-620, hsa-miR-635, hsa-miR-6499-3p, hsa-miR-6499-5p, hsa-miR-650, hsa-miR-6504-5p, hsa-miR-6511a-5p, hsa-miR-6512-3p, hsa-miR-6513-5p, hsa-miR-6516-5p, hsa-miR-660-3p, hsa-miR-661, hsa-miR-665, hsa-miR-6720-5p, hsa-miR-6727-3p, hsa-miR-6728-5p, hsa-miR-6729-5p, hsa-miR-6732-3p, hsa-miR-6733-5p, hsa-miR-6739-5p, hsa-miR-6742-3p,
hsa-miR-6746-5p, hsa-miR-6747-3p, hsa-miR-6748-3p, hsa-miR-675-5p, hsa-miR-6771-5p, hsa-miR-6774-5p, hsa-miR-6778-3p, hsa-miR-6779-5p, hsa-miR-6780a-5p, hsa-miR-6780b-5p, hsa-miR-6781-3p, hsa-miR-6783-3p, hsa-miR-6785-5p, hsa-miR-6791-3p, hsa-miR-6792-5p, hsa-miR-6799-5p, hsa-miR-6807-5p, hsa-miR-6808-5p, hsa-miR-6818-3p, hsa-miR-6829-3p, hsa-miR-6832-5p, hsa-miR-6836-3p, hsa-miR-6838-5p, hsa-miR-6839-3p, hsa-miR-6840-3p,
hsa-miR-6849-3p, hsa-miR-6849-5p, hsa-miR-6852-5p, hsa-miR-6876-5p, hsa-miR-6883-5p, hsa-miR-6884-5p, hsa-miR-6888-5p, hsa-miR-6889-3p, hsa-miR-6890-3p, hsa-miR-6893-5p, hsa-miR-6895-3p, hsa-miR-7106-5p, hsa-miR-7160-5p, hsa-miR-7162-3p, hsa-miR-766-3p, hsa-miR-769-3p, hsa-miR-7703, hsa-miR-7851-3p, hsa-miR-7855-5p, hsa-miR-7977, hsa-miR-8063, hsa-miR-8089, hsa-miR-876-5p, hsa-miR-877-3p, hsa-miR-891a-3p,
hsa-miR-92a-3p, hsa-miR-92b-3p, hsa-miR-939-3p, hsa-miR-940, hsa-miR-96-3p, hsa-miR-98-5p, hsa-miR-99b-5p

microRNA set: DNA replication checkpoint signaling (GO:0000076)
